GO term: dense core granule priming
Species: Mus musculus
Database: Gene Ontology annotations
Description: A process that converts unprimed dense core granules (DCVs) to a pool of primed vesicles that are capable of fusing with the plasma membrane (fusion-competent) and thereby releasing their contents. Priming typically occurs after docking.
Identifier: GO:0061789
Synonyms: dense core vesicle priming; large dense-core vesicle priming; LDCV priming
Parent terms: is a protein-containing complex assembly; is a exocytic process; part of dense core granule exocytosis
Aspect: biological process
Evidence codes: IBA biological aspect of ancestor; ISO sequence orthology

Genes annotated directly (4):
- Unc13a (unc-13 homolog A): involved in, IBA; ISO
- Unc13b (unc-13 homolog B): involved in, IBA; ISO
- Unc13c (unc-13 homolog C): involved in, IBA
- Unc13d (unc-13 homolog D): involved in, ISO
